# Mitochondrially encoded long non-coding RNAs

Organism: Homo sapiens
Source: HGNC gene groups

Members (1):
- MT-LIPCAR

Identifier: HGNC group 1976
Parent terms: subgroup of Mitochondrially encoded RNAs
